hypomyelinating leukoencephalopathy
Danio rerio, Alliance of Genome Resources disease annotations

An autosomal dominant cerebellar ataxia that is characterized by nystagmus, spasticity, and a distinct pattern of MRI abnormalities.

Identifier: DOID:0050987
Parent terms: is a autosomal dominant cerebellar ataxia; is a Leukoencephalopathies
Evidence codes: IEA electronic annotation; TAS traceable author statement

Associated genes (2):
- kars1 (lysyl-tRNA synthetase 1): implicated via orthology, IEA based on KRS1 (Sce)
- vps11 (VPS11 core subunit of CORVET and HOPS complexes): implicated, TAS (wsu3) PMID:35241734; TAS (wsu1) PMID:35241734
